SULF1 (Homo sapiens): relations recorded in curated interaction databases

SULF1 interacts with APP (IntAct/BioGRID) [PMID 21832049, 28514442, 33961781]; BAGE2 (BioGRID) [PMID 33961781]; C1orf54 (BioGRID) [PMID 33961781]; CCL3 (BioGRID) [PMID 33961781]; CGAS (BioGRID) [PMID 30471916]; CRYAA (BioGRID) [PMID 24453475]; DSCR9 (IntAct) [PMID 35914814]; DYRK1A (IntAct) [PMID 35914814]; FBXO2 (BioGRID) [PMID 33961781]; GPIHBP1 (BioGRID) [PMID 33961781]; HPN (BioGRID) [PMID 33961781]; INS (BioGRID) [PMID 33961781]; INSL5 (IntAct/BioGRID) [PMID 28514442, 33961781]; LLCFC1 (BioGRID) [PMID 33961781]; LRRC4C (IntAct/BioGRID) [PMID 28514442, 33961781]; LY6H (BioGRID) [PMID 33961781]; LYZL2 (IntAct/BioGRID) [PMID 28514442, 33961781]; MFAP5 (BioGRID) [PMID 33961781]; NEDD4 (BioGRID) [PMID 19953087]; NOG (BioGRID) [PMID 33961781]; NOTCH2 (BioGRID) [PMID 33961781]; OS9 (BioGRID) [PMID 33961781]; PDGFRA (BioGRID) [PMID 33961781]; PMCH (BioGRID) [PMID 33961781]; PSCA (BioGRID) [PMID 33961781].
SULF1 interacts with RETNLB (BioGRID) [PMID 33961781]; SCGB2A2 (BioGRID) [PMID 33961781]; SDC2 (IntAct/BioGRID) [PMID 28514442, 33961781]; ST14 (BioGRID) [PMID 33961781]; SULF2 (BioGRID) [PMID 33961781]; SYCN (BioGRID) [PMID 33961781]; ZCCHC10 (BioGRID) [PMID 33961781].